# HOXB5 (homeobox B5)

Organism: Homo sapiens
Source: ChEA3 tissue library, prostate
Content: genes co-expressed with the factor in samples of this tissue

Co-expressed genes (300):
HOXB6, MSMP, RP11-272G22.2, LLNLR-271C9.1, DRAXINP1, MUC5B, HOXB3, KRT86, RGP1, STRA6, MICALL2, STX1A, FER1L4, GBA2, UNC13D, FIBCD1, INAVA, PAEP, PLAU, MANSC4, PDGFB, KRT75, SLC26A6, STOML3, OSCAR,
MMP9, CTB-60B18.15, ROS1, OPN3, RP11-100G15.7, KRT85, GALNT6, HOXB9, DKK1, ANOS1, ZFYVE1, PXDN, ZNF248, LPIN3, ABCC3, KRT79, MYEOV, CCDC9B, OSBPL7, APOBEC3G, MARK2P11, LOXL1, PODXL, SEMA3F, MAMLD1,
CAPS, ZNF251, NPEPL1, ZSWIM8, CDK5RAP3, SFXN3, CUEDC1, BMP1, APP, PSEN1, ADAMTS14, RGL3, ALOX5AP, MYH16, OPRL1, PTTG1IP, DCAF4, FAM9A, MGAT5B, TYK2, EXD2, AGRN, SRSF5, EFNB3, TLE2,
MST1R, GGA3, BHLHE41, RECQL5, BTF3P4, COL6A1, TMSB4X, GUCY1B2, CGB8, NDUFA5P12, GPR39, ANO1, SIPA1L1, FGD1, GPR173, BCAR3, RP11-203F10.1, SDR42E1P4, SLC29A1, FRMD5, RPS23P3, COL6A2, KCNK5, TCIRG1, KISS1,
GSDMD, ITGA3, RHPN1, HEPHL1, TARBP2, ENGASE, EPOR, RP11-44N17.1, HLA-DRB8, TMEM86B, TMEM74B, ADGRE5, CTHRC1, MYL4, PRR5L, NUAK1, RHBDF2, ADAM19, SCG5, NFE2L3, ARFGAP1, HDAC7, LAMA5, SPTSSB, TAGLN2,
SNX8, PLEKHG5, STAT2, LGALS3BP, NAT9, PCDHA2, DDX11, EPHB4, STK36, RP11-281P11.1, STXBP2, FNDC11, MTMR11, ANO9, LRRC14, PPP2R3B, C10orf55, CTB-60B18.17, POFUT2, GAA, PIGC, PABPC1L, SALL4, RP11-240B13.2, RP11-159J3.1,
TRIM9, SMURF2, SULF2, CA9, LIME1, KLK6, CTD-2021A8.2, DCAF5, UBE2Z, PNPLA6, KCNJ5-AS1, TNC, AC060834.2, CCNY, TNNT1, SMOC1, KRT87P, SAP30BP, CAPN2, GDPD5, NYNRIN, PLXNA1, FNTB, RPS4XP7, VARS2,
ITGB4, SLC39A11, RP13-104F24.3, ATG14, RP11-435I10.3, RBCK1, ENDOV, ATXN7L3, PSORS1C2, ATG4B, ANO8, VSTM5, SNPH, MMP10, SLC20A1, RCE1, APOBEC3C, CTSZ, PCDHA12, CPNE1, DNTTIP1, CTB-47B8.5, FHOD1, CST6, ANKS6,
DDX11L8, NFATC4, MOGS, SLC35H1, LAMB2, BCL2L1, ACSF2, SEMA7A, CNTNAP3B, SLC4A11, CAMK2G, LOXL2, FMNL1, QTRT1, S100A16, SLC4A3, TAF1C, AADAC, LIMK1, HGS, LY6E, PGBD1, RP4-742C19.12, ZNF692, RSAD1,
CENPT, PGS1, GRN, CYCSP33, CD63, ACTR10, MSANTD2, TMEM9, GLI4, PXN, MSL3, CC2D1A, NAA40, C20orf141, FZD2, ENTPD6, SLC28A1, KCNN4, IL11, SLCO1B3, ATP5F1AP8, AKAP17A, SGCE, ARHGEF18, SEC24C,
RP13-128O4.3, CPSF1, MAGEC3, SCRN2, EVA1A, PLEKHG3, SIRPD, KRT8P18, CALM1, TAFAZZIN, ASAP1, UBE2G2, ARHGAP27, PPP6R1, ATP5F1AP1, FBXL6, TMUB2, POU1F1, CD151, NUMB, MROH6, SEMA3A, RBM25, TTC31, CUL7,
ITPA, SLC35F2, SH2D3A, RP4-583P15.15, MUS81, TEPSIN, TMEM94, RP11-545J16.1, SMYD2, EML3, PFKFB4, RHOF, DPAGT1, CTB-60B18.6, ZFYVE19, RFNG, LPCAT4, FEM1AP2, DCBLD2, ELFN2, NRBF2, WWC3, SPAG4, MROH3P, MAP4K5
